# RNA polymerase II CTD heptapeptide repeat phosphatase activity

Organism: Caenorhabditis elegans
Source: Gene Ontology annotations
Aspect: molecular function
Evidence codes: IBA biological aspect of ancestor; IEA electronic annotation; IMP mutant phenotype

Catalysis of the reaction: RNA polymerase II large subunit CTD heptapeptide repeat--phospho-L-serine/threonine (consensus YSPTSPS) + H2O = RNA polymerase II large subunit + phosphate.

Genes annotated directly (5):
- fcp-1 (RNA polymerase II subunit A C-terminal domain phosphatase): enables, IMP (happens during diakinesis; has input ama-1) PMID:17291483; IMP (occurs in somatic blastomere; has input ama-1; occurs in Z2; occurs in Z3; has input ama-1) PMID:23903194; IEA; IBA
- rpap-2 (Putative RNA polymerase II subunit B1 CTD phosphatase rpap-2): enables, IEA; IBA
- scpl-1 (CTD small phosphatase-like protein 1): enables, IEA; IBA
- ssup-72 (RNA polymerase II subunit A C-terminal domain phosphatase ssup-72): enables, IBA
- W04A8.1 (BRCT domain-containing protein;protein-serine/threonine phosphatase): enables, IEA; IBA

Identifier: GO:0008420
Synonyms: CTD phosphatase activity; RNA polymerase II carboxy-terminal domain phosphatase activity
Parent terms: is a protein serine/threonine phosphatase activity; is a RNA polymerase II CTD heptapeptide repeat modifying activity
